Gene list: tnfrsf19
Organism: Homo sapiens
Source: Harmonizome dataset GeneRIF Biological Term Annotations
Set type: biological term
Association: gene-biological term associations from literature-supported statements describing functions of genes
Measurement: association by literature curation
tumor necrosis factor receptor superfamily, member 19. The protein encoded by this gene is a member of the TNF-receptor superfamily. This receptor is highly expressed during embryonic development. It has been shown to interact with TRAF family members, and to activate JNK signaling pathway when overexpressed in cells. This receptor is capable of inducing apoptosis by a caspase-independent mechanism, and it is thought to play an essential role in embryonic development. Alternatively spliced transcript variants encoding distinct isoforms have been described. [provided by RefSeq, Jul 2008] (NCBI Entrez Gene Database, 55504)

Genes (6):
MECOM, TNFRSF19, CTNNB1, PTK2B, RETREG1, RAC1
